Carcinogenesis (part 2 of 2)
Homo sapiens, Enrichr library DisGeNET

Set type: genes associated with a disease
Resource: https://www.disgenet.org

Genes, continued:
MIR204, MIR205, MIR206, MIR208A, MIR20A, MIR20B, MIR21, MIR210, MIR211, MIR212, MIR214, MIR216A, MIR216B, MIR217, MIR218-1, MIR219A1, MIR22, MIR221, MIR222, MIR223, MIR224, MIR23A, MIR23B, MIR26A1, MIR26A2,
MIR26B, MIR27A, MIR28, MIR296, MIR29A, MIR29B1, MIR29B2, MIR29C, MIR301A, MIR30A, MIR30B, MIR30D, MIR31, MIR3188, MIR31HG, MIR32, MIR320A, MIR326, MIR335, MIR338, MIR339, MIR33A, MIR340, MIR342, MIR346,
MIR34A, MIR34B, MIR34C, MIR361, MIR363, MIR370, MIR372, MIR373, MIR374A, MIR375, MIR376C, MIR377, MIR378A, MIR409, MIR421, MIR423, MIR424, MIR425, MIR4269, MIR429, MIR4423, MIR4435-2HG, MIR449A, MIR451A, MIR452,
MIR4723, MIR483, MIR486-1, MIR487B, MIR490, MIR492, MIR493, MIR494, MIR495, MIR499A, MIR503, MIR503HG, MIR504, MIR505, MIR506, MIR508, MIR517A, MIR539, MIR542, MIR544A, MIR545, MIR562, MIR570, MIR574, MIR582,
MIR585, MIR590, MIR605, MIR608, MIR612, MIR613, MIR622, MIR625, MIR636, MIR637, MIR638, MIR643, MIR646, MIR650, MIR657, MIR660, MIR663A, MIR671, MIR675, MIR761, MIR770, MIR873, MIR885, MIR9-1HG, MIR9-3,
MIR92B, MIR93, MIR940, MIR944, MIR9500, MIR96, MIR99A, MIRLET7B, MIRLET7C, MIRLET7E, MIRLET7I, MITF, MKI67, MKKS, MKRN1, MLH1, MLH3, MLLT6, MLPH, MLX, MMD, MME, MMP1, MMP10, MMP11,
MMP13, MMP14, MMP15, MMP16, MMP19, MMP2, MMP20, MMP25, MMP26, MMP3, MMP7, MMP8, MMP9, MMRN1, MMS22L, MMUT, MNAT1, MNT, MOK, MORN4, MOS, MPEG1, MPG, MPO, MPP2,
MPPED2, MPZ, MPZL2, MRC1, MRC2, MRE11, MRGPRF, MRGPRX1, MRGPRX3, MRGPRX4, MRPL28, MRPL3, MRPL58, MRPS30, MS4A8, MSH2, MSH3, MSH6, MSI1, MSMB, MSN, MSR1, MST1, MST1R, MSX1,
MSX2, MT-ATP6, MT-CO1, MT-CO2, MT-CYB, MT1F, MT1G, MT1M, MT2A, MT3, MTA1, MTA3, MTAP, MTBP, MTCO2P12, MTDH, MTG1, MTHFR, MTMR3, MTNR1A, MTOR, MTPAP, MTR, MTRR, MTSS1,
MTUS1, MUC1, MUC13, MUC16, MUC2, MUC20, MUC4, MUC5AC, MUC5B, MUC6, MUL1, MUM1, MUTYH, MVP, MXD1, MXD3, MXI1, MYB, MYBBP1A, MYBL2, MYC, MYCL, MYCN, MYCT1, MYD88,
MYDGF, MYO18B, MYO5B, MYOD1, MYP3, MYT1L, MZF1, NAA10, NACA, NACC1, NADK, NAGLU, NAMPT, NANOG, NANOGP8, NAP1L1, NAT1, NAT2, NAV2, NBAS, NBN, NBPF1, NBR2, NCAM1, NCKIPSD,
NCOA1, NCOA2, NCOA3, NCOA4, NCOA6, NCR3LG1, NDC80, NDRG1, NDRG2, NDRG4, NDUFA13, NDUFAB1, NDUFAF2, NEAT1, NECTIN4, NEDD4, NEDD8, NEDD9, NEFL, NEFM, NEIL1, NEIL2, NEK2, NEK6, NEK7,
NEK8, NELFE, NELL1, NES, NEU1, NEU3, NEURL1, NEUROD1, NEUROG1, NF1, NF2, NFATC1, NFATC2, NFE2L2, NFE2L3, NFIB, NFIC, NFKB1, NFKB2, NFKBIA, NGB, NGF, NGFR, NHERF1, NHLH1,
NIBAN1, NIN, NINJ1, NINL, NKAIN2, NKD1, NKX2-1, NKX2-3, NLK, NLRC4, NLRP1, NLRP12, NLRP2, NLRP3, NLRX1, NME1, NME1-NME2, NME2, NMI, NMU, NMUR1, NMUR2, NNMT, NOB1, NOD2,
NOG, NOL3, NOLC1, NOP14, NOP16, NOP2, NOP56, NOS2, NOS3, NOTCH1, NOTCH2, NOTCH3, NOTCH4, NOVA1, NOX1, NOX4, NOXO1, NPAS2, NPC1, NPC2, NPM1, NPR2, NPRL2, NPY, NQO1,
NQO2, NR0B1, NR0B2, NR1H2, NR1H4, NR1I2, NR1I3, NR2C2, NR2E1, NR2F2, NR3C1, NR3C2, NR4A1, NR4A3, NR5A1, NR5A2, NRAS, NRCAM, NRF1, NRG1, NRIP1, NRK, NRP1, NRSN2, NSD1,
NSD2, NSD3, NSFL1C, NSG1, NSUN5, NTHL1, NTN1, NTNG1, NTNG2, NTPCR, NTRK1, NTRK2, NTRK3, NTSR1, NUAK2, NUCB2, NUCKS1, NUCLEOLIN, NUDCD1, NUDT1, NUMB, NUP210, NUP214, NUP37, NUP62,
NUP88, NUP98, NUPR1, NUSAP1, NUTF2P3, NUTM1, NXT1, OAZ1, OCA2, OCLN, ODC1, OFD1, OGDHL, OGG1, OIP5, OLFM4, OLIG2, OLR1, ONECUT1, OPA1, OPCML, OPN1LW, OPTN, ORAI1, ORAI3,
OSCAR, OSCP1, OSGIN1, OSMR, OTUD4, OTX2, OVOL1, OVOL2, OXER1, P2RX1, P2RX2, P2RX3, P2RX4, P2RX5, P2RX6, P2RX7, P2RY1, P2RY2, P4HB, P4HTM, PA2G4, PADI2, PADI3, PADI4, PAEP,
PAF1, PAFAH1B1, PAG1, PAGR1, PAH, PAK1, PAK2, PAK5, PALB2, PALD1, PALLD, PAM, PANX1, PAPOLA, PAQR3, PARD3, PARG, PARP1, PARP2, PARP3, PARP4, PARPBP, PART1, PAWR, PAX2,
PAX3, PAX5, PAX6, PAX7, PAX8, PAX9, PBK, PBRM1, PBX1, PCA3, PCAT1, PCBD2, PCBP4, PCDH10, PCDH17, PCDH20, PCDH8, PCDHA@, PCGEM1, PCGF2, PCLAF, PCNA, PCNX2, PCSK6, PCYT1A,
PDAP1, PDCD1, PDCD10, PDCD4, PDCD6, PDE10A, PDE3B, PDGFA, PDGFC, PDGFD, PDGFRA, PDGFRB, PDHX, PDIA3, PDIK1L, PDK1, PDLIM2, PDLIM4, PDLIM5, PDLIM7, PDPK1, PDPN, PDS5A, PDX1, PDXP,
PDZD2, PDZK1IP1, PEA15, PEBP1, PEBP4, PECAM1, PEDS1, PEDS1-UBE2V1, PEG10, PEG3, PELI1, PELP1, PENK, PER1, PER2, PES1, PFKFB2, PFKFB3, PFN1, PGC, PGF, PGK1, PGPEP1, PGR, PGR-AS1,
PHB1, PHC1, PHC3, PHF1, PHF14, PHF20, PHF6, PHF8, PHGDH, PHIP, PHLDA1, PHLDA2, PHLPP2, PHOX2B, PHRF1, PIAS1, PIAS2, PIAS3, PICK1, PIGK, PIGR, PIGT, PIK3C2B, PIK3CA, PIK3CB,
PIK3CD, PIK3CG, PIK3R1, PIK3R3, PIKFYVE, PIM1, PIM2, PIM3, PIN1, PINX1, PIP, PITX1, PITX2, PIWIL1, PIWIL2, PIWIL4, PKD1, PKD2L1, PKHD1, PKLR, PKM, PKN3, PKP3, PLA1A, PLA2G10,
PLA2G1B, PLA2G2A, PLA2G4A, PLA2G6, PLA2R1, PLAAT4, PLAC8, PLAG1, PLAGL1, PLAGL2, PLAT, PLAU, PLAUR, PLB1, PLCB3, PLCB4, PLCD1, PLCD4, PLCE1, PLCG1, PLCL1, PLD1, PLEK, PLG, PLK1,
PLK2, PLPP4, PLXNB1, PMEPA1, PML, PMP22, PMS2, PNCK, PNN, PNO1, PNP, PNPLA8, PODXL, POLB, POLD1, POLD3, POLDIP2, POLE, POLH, POLI, POLK, POLL, POLM, POLQ, POLR1H,
POLR2A, POLR2C, POMC, PON1, PON2, POPDC1, POPDC3, PORCN, POT1, POTEF, POU1F1, POU2AF1, POU2F1, POU4F1, POU4F2, POU5F1, PPARA, PPARD, PPARG, PPARGC1A, PPFIA1, PPIA, PPIB, PPIG, PPIL3,
PPL, PPM1A, PPM1D, PPM1L, PPP1R13L, PPP1R15A, PPP1R1A, PPP1R1B, PPP1R2C, PPP1R3A, PPP1R7, PPP1R8, PPP1R9B, PPP2CA, PPP2R1B, PPP2R2A, PPP2R2C, PPP2R5E, PPP3CA, PR@, PRAF2, PRB1, PRB2, PRC1, PRDM14,
PRDM2, PRDM5, PRDX1, PRDX3, PRDX6, PREX1, PREX2, PRF1, PRH2, PRKAA1, PRKAA2, PRKAB1, PRKACG, PRKAR1A, PRKAR2B, PRKCA, PRKCD, PRKCE, PRKCI, PRKCZ, PRKD1, PRKD2, PRKDC, PRKN, PRL,
PRLR, PRMT1, PRMT2, PRMT5, PRMT6, PRNCR1, PRND, PRNP, PRODH, PROK1, PROM1, PROP1, PROX1, PRPF31, PRPF6, PRPS2, PRR11, PRR5, PRRT2, PRRX1, PRSS16, PRSS22, PRSS50, PRSS55, PRTFDC1,
PSAP, PSAT1, PSCA, PSD, PSD4, PSEN1, PSEN2, PSG2, PSIP1, PSMB6, PSMB8, PSMD10, PSMD14, PSMD4, PSMD9, PSME2, PSME3, PSORS1C2, PTAFR, PTBP1, PTBP2, PTCH1, PTCH2, PTCSC3, PTEN,
PTENP1, PTF1A, PTGDS, PTGER1, PTGER2, PTGER3, PTGER4, PTGES, PTGES2, PTGES3, PTGIS, PTGS1, PTGS2, PTH, PTH2, PTHLH, PTK2, PTK2B, PTK6, PTK7, PTMA, PTMAP4, PTN, PTOV1, PTP4A2,
PTP4A3, PTPA, PTPN1, PTPN11, PTPN12, PTPN13, PTPN23, PTPN3, PTPN6, PTPRB, PTPRC, PTPRCAP, PTPRD, PTPRG, PTPRJ, PTPRM, PTPRO, PTPRT, PTPRU, PTTG1, PTTG1IP, PTX3, PUF60, PVR, PVT1,
PWAR4, PYCARD, PYDC1, PYGO2, QKI, QRSL1, QSOX1, RAB11FIP1, RAB1A, RAB1B, RAB20, RAB22A, RAB23, RAB25, RAB2A, RAB3GAP1, RAB40B, RAB40C, RAB5A, RAB6B, RAB7A, RAB7B, RABGEF1, RABL6, RAC1,
RAC3, RACK1, RAD17, RAD18, RAD23B, RAD50, RAD51, RAD51B, RAD52, RAD9A, RAE1, RAF1, RAG1, RALA, RALB, RALBP1, RALGDS, RAMP1, RAN, RANBP9, RAP1A, RAP1B, RAP1GAP, RAP1GDS1, RAP2B,
RARA, RARB, RARG, RARRES1, RARRES2, RASA1, RASAL1, RASAL2, RASD1, RASEF, RASGRF1, RASSF1, RASSF10, RASSF2, RASSF3, RASSF4, RASSF5, RASSF6, RASSF7, RB1, RBBP4, RBBP6, RBBP7, RBBP8, RBBP9,
RBFOX2, RBL2, RBM14, RBM14-RBM4, RBM3, RBM38, RBM39, RBM4, RBM45, RBMS3, RBMX, RBMXP1, RBP1, RBP2, RBP4, RBP7, RBPJ, RBX1, RCAN1, RCBTB2, RCE1, RCHY1, RCN1, RECK, RECQL,
RECQL4, REEP5, REG1A, REG3A, REG4, REL, RELA, RELN, REM1, REN, RENBP, RERE, RERG, REST, RET, RETREG1, REV1, REV3L, REXO6P, RFX1, RGCC, RGL2, RGN, RGPD2, RGS17,
RGS19, RGS2, RGS22, RGS4, RGS6, RHAG, RHBDD3, RHBDF1, RHBG, RHEB, RHNO1, RHO, RHOA, RHOB, RHOBTB1, RHOBTB2, RHOC, RHOU, RHOXF2, RIBC2, RICTOR, RIGI, RIMS2, RIN1, RIN2,
RINT1, RIOK2, RIOX2, RIPK1, RIPK4, RMC1, RMDN1, RMDN2, RMDN3, RMI1, RNA28SN5, RNASE1, RNASE3, RNASEH2B, RNASEL, RNASET2, RND3, RNF11, RNF139, RNF180, RNF19A, RNF2, RNF20, RNF216, RNF43,
RNF5, RNF8, RNH1, RNU1-4, ROBO1, ROBO2, ROCK1, ROCK2, ROR1, ROR2, RORA, ROS1, RP1, RPA2, RPA3, RPAIN, RPE65, RPH3A, RPH3AL, RPIA, RPL15, RPL22, RPL29, RPL32, RPL36A,
RPL7, RPL7A, RPLP2, RPRD1B, RPS13, RPS15A, RPS27, RPS27A, RPS3A, RPS6KA1, RPS6KA2, RPS6KA3, RPS6KA5, RPS6KA6, RPS6KB1, RPS6KB2, RPS7, RPTOR, RRAD, RRAS2, RREB1, RRM1, RRM2, RRM2B, RSF1,
RSL1D1, RSPO1, RSPO2, RSU1, RSU1P2, RTEL1, RTKN, RTL1, RTN1, RTN3, RTN4, RTRAF, RUNX1, RUNX1T1, RUNX2, RUNX3, RUVBL1, RUVBL2, RXFP1, RXRA, RXRG, RYBP, S100A1, S100A10, S100A12,
S100A14, S100A16, S100A2, S100A4, S100A6, S100A7, S100A8, S100A9, S100B, SAFB, SAFB2, SAI1, SALL2, SALL3, SALL4, SARDH, SART3, SASH1, SAT1, SAT2, SATB1, SATB2, SAV1, SBSN, SCAI,
SCARA3, SCARA5, SCD, SCGB1A1, SCGB1D2, SCGB2A1, SCGB2A2, SCGB3A1, SCIN, SCLY, SCN7A, SCRIB, SCT, SCUBE1, SCYL1, SDC1, SDC2, SDF4, SDHA, SDHAF2, SDHB, SDHC, SDHD, SDS, SEC14L2,
SEC62, SELENBP1, SELENOP, SELP, SEM1, SEMA3A, SEMA3B, SEMA3F, SEMA5A, SEMA6A, SENP1, SEPHS1, SERPINA1, SERPINB3, SERPINB4, SERPINE1, SERPINE2, SERPINF1, SERTAD1, SERTAD2, SERTAD3, SET, SETBP1, SETD2, SETD3,
SETD7, SETDB1, SEZ6L, SF1, SF3B1, SF3B4, SFN, SFPQ, SFRP1, SFRP2, SFRP4, SFRP5, SFTPC, SFXN1, SGCB, SGK1, SGK3, SGO1, SGPP1, SGSM3, SGTA, SH2D1B, SH3GL2, SH3GLB1, SHANK2,
SHARPIN, SHBG, SHC1, SHCBP1, SHH, SHISA3, SHMT1, SHOC2, SHOX2, SHQ1, SIAH1, SIAH2, SIK1, SIK1B, SIK3, SIM2, SIN3A, SIN3B, SIPA1, SIRT1, SIRT2, SIRT3, SIRT4, SIRT6, SIRT7,
SIVA1, SIX1, SIX2, SIX3, SKA1, SKA3, SKI, SKP2, SLC11A2, SLC12A3, SLC12A4, SLC12A5, SLC12A9, SLC14A1, SLC16A1, SLC1A2, SLC20A1, SLC22A17, SLC22A3, SLC25A1, SLC25A21, SLC25A3, SLC25A4, SLC25A43, SLC25A5,
SLC25A6, SLC26A3, SLC26A4, SLC27A3, SLC29A2, SLC2A1, SLC2A14, SLC2A3, SLC2A4, SLC2A4RG, SLC31A1, SLC34A2, SLC35A1, SLC35A2, SLC35F6, SLC39A1, SLC39A3, SLC39A6, SLC3A1, SLC3A2, SLC4A1, SLC4A7, SLC52A1, SLC52A3, SLC5A5,
SLC5A8, SLC67A1, SLC6A2, SLC7A11, SLC7A5, SLC9A1, SLCO1A2, SLCO2B1, SLCO6A1, SLIT2, SLIT3, SLPI, SLURP1, SMAD1, SMAD2, SMAD3, SMAD4, SMAD6, SMAD7, SMAD9, SMARCA1, SMARCA2, SMARCA4, SMARCA5, SMARCB1,
SMARCD1, SMARCE1, SMC1A, SMC3, SMC4, SMCHD1, SMG1, SMN1, SMN2, SMNDC1, SMO, SMOX, SMPDL3A, SMR3A, SMR3B, SMUG1, SMURF1, SMURF2, SMYD3, SMYD4, SMYD5, SNAI1, SNAI2, SNAPC1, SNCG,
SND1, SNED1, SNHG1, SNHG12, SNHG16, SNIP1, SNORA80E, SNORD105B, SNORD113-1, SNORD138, SNORD14B, SNORD14C, SNORD14D, SNORD14E, SNORD15A, SNORD35B, SNORD50A, SNORD50B, SNORD78, SNRNP70, SNURF, SNX1, SNX5, SNX9, SOAT1,
SOCS1, SOCS2, SOCS3, SOCS6, SOCS7, SOD1, SOD2, SOD3, SOHLH2, SORBS2, SOS1, SOSTDC1, SOX1, SOX10, SOX11, SOX17, SOX2, SOX2-OT, SOX3, SOX4, SOX6, SOX9, SP1, SP2, SP6,
SPA17, SPAG1, SPAG9, SPANXA1, SPANXA2, SPANXC, SPARC, SPART, SPDEF, SPECC1, SPG7, SPHK1, SPIDR, SPIN1, SPINK7, SPINT2, SPN, SPOCK1, SPOP, SPP1, SPRR2A, SPRY1, SPRY2, SPRY4, SPRY4-IT1,
SPTA1, SPTBN1, SPZ1, SQLE, SQSTM1, SRA1, SRARP, SRC, SREBF1, SREBF2, SRF, SRPK1, SRPRB, SRPX, SRRM2, SRSF1, SRSF3, SRSF9, SRY, SS18, SSRP1, SST, SSTR1, SSTR4, SSX2,
SSX2B, ST13, ST14, ST3GAL2, ST3GAL4, ST6GAL1, ST7, ST8SIA1, STAG2, STAP2, STAR, STARD3, STARD8, STAT1, STAT3, STAT4, STAT5A, STAT5B, STAT6, STC1, STIM1, STIM2, STING1, STIP1, STK11,
STK24, STK26, STK3, STK38, STMN1, STOM, STOML2, STRA6, STRAP, STS, STUB1, STYK1, SUB1, SUGP1, SULF1, SULF2, SULT1A1, SULT1E1, SUMO1, SUMO2, SUPV3L1, SUSD2, SUV39H1, SUZ12, SYBU,
SYK, SYMPK, SYT1, SYTL2, TAB3, TAC1, TACC3, TACR1, TACSTD2, TADA3, TAF15, TAF1B, TAF1C, TAF8, TAFAZZIN, TAGLN, TAL1, TAM, TAP1, TAP2, TAS2R38, TAS2R64P, TAT, TBC1D7, TBC1D7-LOC100130357,
TBC1D9, TBK1, TBL1X, TBL1XR1, TBL1Y, TBP, TBPL1, TBX1, TBX15, TBX2, TBX3, TBXT, TCEAL1, TCEAL4, TCEAL7, TCF21, TCF4, TCF7, TCF7L2, TCHP, TCL1A, TCOF1, TDG, TDP2, TEAD1,
TEK, TELO2, TENT4A, TERC, TERF1, TERF2, TERF2IP, TERT, TES, TET1, TET2, TET3, TFAM, TFAP2A, TFAP2B, TFAP2C, TFDP1, TFE3, TFEB, TFF1, TFF2, TFF3, TFPI, TFPI2, TFRC,
TG, TGFA, TGFB1, TGFB1I1, TGFB2, TGFBI, TGFBR1, TGFBR2, TGFBR3, TGFBR3L, TGIF1, TGM2, TGM3, THBD, THBS1, THBS2, THBS4, THEM4, THEMIS2, THOC1, THRA, THRB, THSD1, THUMPD1, TIAM2,
TICAM1, TICAM2, TIE1, TIGAR, TIMELESS, TIMP1, TIMP2, TIMP3, TIMP4, TINCR, TIPARP, TIPE2, TIPE3, TKTL1, TLCD3A, TLE1, TLE6, TLK1, TLR1, TLR2, TLR3, TLR4, TLR5, TLR7, TLR9,
TLX1, TLX3, TM4SF5, TM7SF2, TMBIM6, TMED7, TMED7-TICAM2, TMEFF2, TMEM106A, TMEM127, TMEM158, TMEM184C, TMEM200A, TMEM209, TMEM45B, TMEM52B, TMEM54, TMEM8B, TMOD4, TMPRSS11A, TMPRSS11D, TMPRSS2, TMPRSS3, TMPRSS4, TMSB10,
TMSB4X, TNC, TNF, TNFAIP2, TNFAIP3, TNFAIP8, TNFRSF10A, TNFRSF10B, TNFRSF10C, TNFRSF10D, TNFRSF11A, TNFRSF11B, TNFRSF14, TNFRSF1A, TNFRSF25, TNFRSF6B, TNFRSF9, TNFSF10, TNFSF11, TNFSF13, TNFSF14, TNFSF4, TNIK, TNK2, TNS1,
TNS3, TNXB, TOB1, TOP2A, TOPORS, TOX, TOX2, TOX3, TOX4, TP53, TP53AIP1, TP53BP1, TP53INP1, TP63, TP73, TPD52, TPM1, TPO, TPP2, TPR, TPSG1, TPT1, TPX2, TRA, TRAF1,
TRAF2, TRAF4, TRAF6, TRAIP, TRAM1, TRAP, TRAP1, TRAPPC4, TRAPPC9, TRAT1, TRBV20OR9-2, TREM2, TRIAP1, TRIB1, TRIB2, TRIB3, TRIM13, TRIM17, TRIM21, TRIM23, TRIM24, TRIM27, TRIM28, TRIM31, TRIM32,
TRIM33, TRIM37, TRIM44, TRIM47, TRIM49B, TRIM59, TRIM62, TRIM66, TRIM69, TRIM8, TRIP10, TRIP12, TRIP6, TRIT1, TRMT6, TRPA1, TRPC6, TRPM7, TRPM8, TRPS1, TRPV6, TRRAP, TSACC, TSC1, TSC2,
TSC22D1, TSG101, TSHR, TSN, TSNAX, TSPAN1, TSPAN3, TSPY1, TSPY10, TSPY3, TSPY4, TSPYL2, TSPYL5, TTF1, TTK, TTLL1, TTLL12, TTLL4, TTPA, TUBA3C, TUBA3D, TUBA4A, TUBGCP3, TUG1, TUSC1,
TUSC2, TUSC3, TUT4, TWIST1, TWIST2, TWSG1, TXN, TXNDC5, TXNIP, TXNRD1, TXNRD2, TYMS, TYRO3, TYRP1, TYW2, UBA2, UBA6, UBA7, UBAP1, UBC, UBD, UBE2B, UBE2C, UBE2I, UBE2K,
UBE2N, UBE2Q2, UBE2S, UBE2T, UBE2V1, UBE3A, UBE4B, UBIAD1, UBL4A, UBXN2B, UCA1, UCHL1, UCHL5, UCN, UCN3, UCP2, UFL1, UGCG, UGT1A, UGT1A1, UGT1A4, UGT1A6, UGT1A7, UGT2A1, UGT2A2,
UGT2B17, UGT2B7, UHRF1, UNC45A, UNC5C, UNC5D, UPF1, UPK2, UPP1, UQCRFS1, URGCP, URI1, USE1, USF1, USF2, USP10, USP13, USP15, USP18, USP22, USP24, USP28, USP37, USP4, USP44,
USP46, USP5, USP6, USP7, USP8, USP9X, UTF1, UTP18, UTS2, UVRAG, UXT, VANGL1, VANGL2, VASH2, VASP, VAV1, VAV2, VBP1, VCAM1, VCAN, VCP, VDAC1, VDR, VEGFA, VEGFB,
VEGFC, VEGFD, VGLL3, VGLL4, VHL, VIM, VIP, VIPR1, VIS1, VLDLR, VN1R17P, VPS51, VRK1, VSIG1, VTCN1, VTN, VTRNA2-1, VWA5A, VWCE, WASF3, WDFY2, WDR11, WDR5, WDR62, WDR77,
WEE1, WFDC1, WFDC2, WFDC5, WIF1, WIPI1, WIPI2, WLS, WNK1, WNT1, WNT10A, WNT10B, WNT11, WNT2, WNT2B, WNT3, WNT4, WNT5A, WNT5B, WNT7A, WNT7B, WRAP53, WRN, WT1, WT1-AS,
WWC1, WWOX, WWP1, WWTR1, XAF1, XBP1, XDH, XIAP, XIRP1, XK, XPC, XPNPEP1, XPO1, XPR1, XRCC1, XRCC2, XRCC3, XRCC4, XRCC5, XRCC6, XRCC6P5, XYLT2, YAP1, YBX1, YEATS2,
YEATS4, YES1, YWHAZ, YY1, YY1AP1, ZACN, ZBED1, ZBED6, ZBP1, ZBTB16, ZBTB17, ZBTB24, ZBTB7A, ZC3H12A, ZDHHC9, ZEB1, ZEB1-AS1, ZEB2, ZFP36, ZFX, ZFYVE9, ZGPAT, ZHX1, ZHX2, ZIC1,
ZKSCAN3, ZKSCAN7, ZMIZ1, ZMYM5, ZMYND10, ZMYND8, ZNF143, ZNF185, ZNF217, ZNF223, ZNF224, ZNF24, ZNF253, ZNF268, ZNF277, ZNF322, ZNF331, ZNF350, ZNF382, ZNF384, ZNF395, ZNF398, ZNF436, ZNF44, ZNF444,
ZNF501, ZNF569, ZNF629, ZNF652, ZNF654, ZNF667-AS1, ZNF763, ZNF91, ZNRD2, ZNRF3, ZSCAN1, ZYX
